Gene set: monkeypox
Species: Homo sapiens
Database: Harmonizome dataset DISEASES Text-mining Gene-Disease Association Evidence Scores
Description: A viral infectious disease that results_in infection of primates, rodents and humans, located_in skin, has_material_basis_in Monkeypox virus, which is transmitted_by contact with the animal's blood, body fluids, rash, or with the body fluids of a sick person, transmitted_by fomites, and transmitted_by respiratory droplets. The infection has_symptom fever, has_symptom muscle ache, has_symptom headache, and has_symptom lymphadenopathy. (Human Disease Ontology, DOID_3292)
Set type: disease
Association: gene-disease associations from automated text-mining of biomedical literature
Measurement: association by text-mining

Genes (32):
- CYB5R3 (cytochrome b5 reductase 3)
- TWF2 (twinfilin actin binding protein 2)
- KLHL2 (kelch like family member 2)
- KLRC3 (killer cell lectin like receptor C3)
- C6 (complement C6)
- PRODH (proline dehydrogenase 1)
- BCAM (basal cell adhesion molecule (Lutheran blood group))
- VCP (valosin containing protein)
- RGMB (repulsive guidance molecule BMP co-receptor b)
- THEM5 (thioesterase superfamily member 5)
- CUL3 (cullin 3)
- NDUFB9 (NADH:ubiquinone oxidoreductase subunit B9)
- LARGE1 (LARGE xylosyl- and glucuronyltransferase 1)
- KLRC1 (killer cell lectin like receptor C1)
- SHMT1 (serine hydroxymethyltransferase 1)
- DDX19B (DEAD-box helicase 19B)
- CD4 (CD4 molecule)
- UBE2S (ubiquitin conjugating enzyme E2 S)
- WAPL (WAPL cohesin release factor)
- HSF1 (heat shock transcription factor 1)
- LIG3 (DNA ligase 3)
- KLRK1 (killer cell lectin like receptor K1)
- ANK1 (ankyrin 1)
- CD46 (CD46 molecule)
- HLA-B (major histocompatibility complex, class I, B)
- MX1 (MX dynamin like GTPase 1)
- CD55 (CD55 molecule (Cromer blood group))
- APOLD1 (apolipoprotein L domain containing 1)
- RNF31 (ring finger protein 31)
- CR1 (complement C3b/C4b receptor 1 (Knops blood group))
- STAT1 (signal transducer and activator of transcription 1)
- TYMS (thymidylate synthetase)
